Organism: Homo sapiens
Source: Harmonizome dataset GO Biological Process Annotations 2023
Set type: biological process
Association: gene-biological process associations from curated gene annotations
Measurement: association by literature curation

Genes (13):
MDK KIF20B DAB2IP SRGAP2C PLAA SEMA6A SHTN1 ZNF609 SEMA3A NIPBL NSMF ARHGEF2 RAPGEF2

Set: positive regulation of neuron migration
Any process that activates or increases the frequency, rate or extent of neuron migration. (Gene Ontology, GO_2001224)
Link: http://amigo.geneontology.org/amigo/term/GO_2001224
